Gene set: Mesangial proliferative glomerulonephritis
Species: Homo sapiens
Database: Enrichr library DisGeNET
Set type: genes associated with a disease
Resource: https://www.disgenet.org

Genes (16):
- C5AR1 (complement C5a receptor 1)
- FBN1 (fibrillin 1)
- FGFR1 (fibroblast growth factor receptor 1)
- FN1 (fibronectin 1)
- IGAN1 (IgA nephropathy)
- IL1B (interleukin 1 beta)
- IL6 (interleukin 6)
- ITGA8 (integrin subunit alpha 8)
- NOS2 (nitric oxide synthase 2)
- PDGFB (platelet derived growth factor subunit B)
- PDGFD (platelet derived growth factor D)
- RAPGEF1 (Rap guanine nucleotide exchange factor 1)
- SLC22A8 (solute carrier family 22 member 8)
- SPG7 (SPG7 matrix AAA peptidase subunit, paraplegin)
- THY1 (Thy-1 cell surface antigen)
- VWF (von Willebrand factor)
